# cloaca

Organism: Danio rerio
Source: ZFIN single-gene phenotypes, by affected structure or process
Aspect: zebrafish anatomy

Part of the gut where the pronephric tubules come together with the caudal end of the intestine attaching at 4dpf.  The oviduct or sperm duct connect later.

Genes whose perturbation gives this phenotype (17):
- bbs1 (Bardet-Biedl syndrome 1): (cilium decreased mobility) hsc5Tg + MO2-bbs1 ZDB-PUB-131025-1
- bbs5 (Bardet-Biedl syndrome 5): (cystic) zf106Tg + MO2-bbs5 ZDB-PUB-140513-494
- bmp4 (bone morphogenetic protein 4): (morphology) bmp4<st72/st72> ZDB-PUB-190425-19
- bnc2 (basonuclin zinc finger protein 2): (apoptotic process increased occurrence) AB/TL + MO1-bnc2 ZDB-PUB-190507-29
- camk2g1 (calcium/calmodulin dependent protein kinase II gamma 1): (cilium movement process quality) WIK/AB + CRISPR1-camk2g1 + CRISPR5-camk2g1 + CRISPR6-camk2g1 + CRISPR7-camk2g1 ZDB-PUB-200403-52; (cilium decreased amount) WIK/AB + CRISPR1-camk2g1 + CRISPR5-camk2g1 + CRISPR6-camk2g1 + CRISPR7-camk2g1 ZDB-PUB-200403-52; (morphology) WIK/AB + MO1-camk2g1 ZDB-PUB-200403-52; 2 more
- cdh17 (cadherin 17, LI cadherin (liver-intestine)): (disorganized) WT + MO1-cdh17 ZDB-PUB-020618-7; (disorganized) WT + MO2-cdh17 ZDB-PUB-020618-7
- cdipt (CDP-diacylglycerol--inositol 3-phosphatidyltransferase (phosphatidylinositol synthase)): (degenerate) cdipt<hsc158/hsc158> ZDB-PUB-200818-16
- dstyk (dual serine/threonine and tyrosine protein kinase): (malformed) AB/TU + MO1-dstyk ZDB-PUB-130729-8
- gldc (glycine decarboxylase): (increased area) WT + MO1-gldc + MO2-gldc ZDB-PUB-221224-9; (cell aggregated) WT + MO1-gldc + MO2-gldc ZDB-PUB-221224-9; (apoptotic process increased process quality) WT + MO1-gldc + MO2-gldc ZDB-PUB-221224-9; 1 more
- glis2b (GLIS family zinc finger 2b): (cilium decreased mobility) hsc5Tg + MO1-glis2b ZDB-PUB-131025-1; (decreased functionality) WT + MO1-glis2b ZDB-PUB-131025-1
- hdac4 (histone deacetylase 4): (cilium increased length) WT + MO6-hdac4 ZDB-PUB-180418-5
- hdac5 (histone deacetylase 5): (cilium decreased amount) WT + MO4-hdac5 ZDB-PUB-180418-5; (cilium decreased length) WT + MO4-hdac5 ZDB-PUB-180418-5
- nphp4 (nephronophthisis 4): (dilated) hsc5Tg + MO1-nphp4 ZDB-PUB-220429-16
- slc20a1a (solute carrier family 20 member 1a): (increased width) AB/TL + MO1-slc20a1a ZDB-PUB-200828-26; (morphology) AB/TL + MO1-slc20a1a ZDB-PUB-200828-26; (malformed) AB/TL + MO1-slc20a1a ZDB-PUB-200828-26; 2 more
- tbx20 (T-box transcription factor 20): (morphology) WT + MO1-tbx20 ZDB-PUB-060508-11
- wnt3 (wingless-type MMTV integration site family, member 3): (cell disconnected) ki2Tg + MO1-wnt3 ZDB-PUB-150625-6; (epithelium disorganized) ki2Tg + MO1-wnt3 ZDB-PUB-150625-6; (increased width) ki2Tg + MO1-wnt3 ZDB-PUB-150625-6
- yap1 (Yes1 associated transcriptional regulator): (disorganized) zf34Tg + MO2-yap1 ZDB-PUB-150711-6; (morphology) zf34Tg + MO2-yap1 ZDB-PUB-150711-6; (morphology) WT + MO2-yap1 ZDB-PUB-150711-6; 1 more

Further genes annotated to more specific terms (14):
cxadr dis3l2 dnaaf11 foxp3a invs nphp1 pard6gb pde6d pkd2 smad1 smad5 smo vangl2 wtip

Identifier: ZFA:0005781
Parent terms: is a anatomical entity; is a multi-tissue structure; part of gut
Child terms with annotated genes: vent (1); cloacal chamber (22)
